Phenotype: adipose tissue
Species: Danio rerio
Database: ZFIN single-gene phenotypes, by affected structure or process
Description: Connective tissue in which fat is stored. All adipose tissue in the zebrafish is white adipose tissue and is comprised of adipocytes, stroma, macrophages and vasculature.  Mature adipocytes express adipokines, such as adipsin, adiponectin, and leptin so white adipose tissue is considered an endocrine organ. The connective tissue is loose and infiltrated by a vascular network.
Identifier: ZFA:0005345
Synonyms: white adipose tissue
Parent terms: is a portion of tissue
Child terms with annotated genes: visceral fat (11); subcutaneous fat (4); fat cell (6)
Aspect: zebrafish anatomy

Genes whose perturbation gives this phenotype (14):
- cobll1a (cordon-bleu WH2 repeat protein like 1a): (increased distribution) cobll1a<hn17/hn17> (TU) ZDB-PUB-240503-14
- gh1 (growth hormone 1): (increased mass) gh1<wp22e1/wp22e1> ZDB-PUB-130322-8; (increased size) gh1<wp22e1/wp22e1> ZDB-PUB-180530-2
- insra (insulin receptor a): (decreased amount) insra<ihb357/ihb357> ZDB-PUB-180120-11
- insrb (insulin receptor b): (increased amount) insrb<ihb358/ihb358> ZDB-PUB-180120-11
- lepb (leptin b): (increased amount) lepb<ibl54/ibl54> (AB/TL) ZDB-PUB-230415-52
- mstnb (myostatin b): (decreased amount) mstnb<zf1027/zf1027> ZDB-PUB-160728-11
- nkx1-2a (NK1 homeobox 2a): (increased amount) nkx1.2la<ouc1005/ouc1005> (AB) ZDB-PUB-240527-12; (decreased amount) nkx1.2la<ouc1005/ouc1005> (AB) ZDB-PUB-240527-12
- nrp2b (neuropilin 2b): (increased amount) WIK + CRISPR1-nrp2b + CRISPR2-nrp2b ZDB-PUB-190122-2; (decreased size) nrp2b<sa18942/sa18942> ZDB-PUB-180530-2
- plxna2 (plexin A2): (decreased amount) WIK + CRISPR1-plxna2 + CRISPR2-plxna2 ZDB-PUB-190122-2
- pparab (peroxisome proliferator-activated receptor alpha b): (decreased amount) pparab<ecn4/ecn4> ZDB-PUB-200728-21
- rspo3 (R-spondin 3): (increased amount) rspo3<sa14295/sa14295> ZDB-PUB-200606-6; (lipid droplet increased size) rspo3<sa14295/sa14295> ZDB-PUB-200606-6
- sema3aa (sema domain, immunoglobulin domain (Ig), short basic domain, secreted, (semaphorin) 3Aa): (decreased amount) WIK + CRISPR1-sema3aa + CRISPR2-sema3aa ZDB-PUB-190122-2
- sema3d (sema domain, immunoglobulin domain (Ig), short basic domain, secreted, (semaphorin) 3D): (increased amount) WIK + CRISPR2-sema3d + CRISPR3-sema3d ZDB-PUB-190122-2
- srebf1 (sterol regulatory element binding transcription factor 1): (decreased distribution) srebf1<zf3756/zf3756> (AB) ZDB-PUB-210731-4

Further genes annotated to more specific terms (15):
- ar (androgen receptor)
- fstl1a (follistatin like 1a)
- mtch2 (mitochondrial carrier homolog 2)
- cyp2r1 (cytochrome P450 family 2 subfamily R member 1)
- tmem18 (transmembrane protein 18)
- tesmin (testis expressed metallothionein like protein)
- mymk (myomaker, myoblast fusion factor)
- pparg (peroxisome proliferator-activated receptor gamma)
- wrn (WRN RecQ like helicase)
- socs1a (suppressor of cytokine signaling 1a)
- mcu (mitochondrial calcium uniporter)
- lmna (lamin A)
- scd (stearoyl-CoA desaturase (delta-9-desaturase))
- nr3c1 (nuclear receptor subfamily 3, group C, member 1 (glucocorticoid receptor))
- plxnd1 (plexin D1)
